gga-miR-7447-5p
Gallus gallus, miRDB v6.0

Method: targets predicted by MirTarget, scored from 50 to 100; a score above 80 is most likely real

Predicted targets, score 80 to 90 (20):
- SLC45A4 (solute carrier family 45 member 4)
- STRBP (spermatid perinuclear RNA binding protein)
- FOXK1 (forkhead box K1)
- OSTC (oligosaccharyltransferase complex non-catalytic subunit)
- PEX12 (peroxisomal biogenesis factor 12)
- KBTBD11 (kelch repeat and BTB domain containing 11)
- CERS3 (ceramide synthase 3)
- RGS10 (regulator of G-protein signaling 10)
- CDCA9 (cell division cycle associated 9)
- RAB21 (RAB21, member RAS oncogene family)
- DCAF5 (DDB1 and CUL4 associated factor 5)
- CPS1 (carbamoyl-phosphate synthase 1)
- ERN1 (endoplasmic reticulum to nucleus signaling 1)
- DYNC1LI1 (dynein cytoplasmic 1 light intermediate chain 1)
- SLCO5A1 (solute carrier organic anion transporter family member 5A1)
- ARID4B (AT-rich interaction domain 4B)
- MBL2 (mannose binding lectin 2)
- ERCC6 (ERCC excision repair 6, chromatin remodeling factor)
- IVNS1ABP (influenza virus NS1A binding protein)
- PLCE1 (phospholipase C epsilon 1)

Predicted targets, score 90 to 100 (4):
- CMC1 (C-X9-C motif containing 1)
- STAG2 (stromal antigen 2)
- ATRN (attractin)
- HEPACAM2 (HEPACAM family member 2)

Transcript models since retired from RefSeq, score 80 or more (12):
XM_004935478, XM_004949879, XM_015281493, XM_015288909, XM_015289177, XM_015286808, XM_015288982, XM_424470, XM_015279888, XM_004942686, XM_015276240, XM_015286809
